mitochondrial proton-transporting ATP synthase complex binding (GO:0140260)
Homo sapiens, miEAA, GO Annotations indirect mature

microRNAs (25):
- hsa-miR-8082
- hsa-miR-4720-3p
- hsa-miR-4804-3p
- hsa-miR-203a-3p
- hsa-miR-615-3p
- hsa-miR-578
- hsa-miR-149-5p
- hsa-miR-7158-5p
- hsa-miR-758-3p
- hsa-miR-4284
- hsa-miR-4686
- hsa-miR-24-3p
- hsa-miR-429
- hsa-miR-221-5p
- hsa-miR-4534
- hsa-miR-200c-3p
- hsa-miR-548ax
- hsa-miR-200b-3p
- hsa-miR-324-3p
- hsa-miR-8073
- hsa-miR-548ao-5p
- hsa-miR-4635
- hsa-miR-3611
- hsa-miR-526b-5p
- hsa-miR-1257
